vitamin B6 metabolic process
Canis lupus familiaris, Gene Ontology annotations

The chemical reactions and pathways involving any of the vitamin B6 compounds: pyridoxal, pyridoxamine and pyridoxine and the active form, pyridoxal phosphate.

Identifier: GO:0042816
Synonyms: vitamin B6 metabolism
Parent terms: is a vitamin metabolic process; is a pyridine-containing compound metabolic process
Child terms with annotated genes: pyridoxine metabolic process (1); vitamin B6 biosynthetic process (2); vitamin B6 catabolic process (1); pyridoxal 5'-phosphate metabolic process (4)
Aspect: biological process
Evidence codes: IBA biological aspect of ancestor; IEA electronic annotation

Genes annotated directly (3):
- A0A8I3S6B4: involved in, IBA
- PDXK (pyridoxal kinase): involved in, IEA
- PLPBP (pyridoxal phosphate binding protein): involved in, IBA

Further genes annotated to more specific terms (3):
PDXP, ALPL, PNPO
